Organism: Caenorhabditis elegans
Source: WormEnrichr library Coexpression Predicted GO Molecular Function 2018
Set type: genes predicted for the term from their co-expression with genes already linked to it

Genes (151):
unc-73, unc-7, seb-3, nhl-1, mct-4, tag-180, F22E12.1, kvs-3, nkb-3, abt-2, C04E12.4, kcnl-2, inx-1, pde-6, unc-10, kcnl-1, tmc-1, ace-2, kcc-2, hda-4, egl-21, dop-1, dop-5, trp-1, unc-68,
gar-1, unc-36, hif-1, gbb-2, tax-6, eat-6, nep-2, cest-19, aex-3, kin-29, dapk-1, slo-1, mef-2, cpna-5, pdfr-1, mec-1, mca-3, unc-9, zyx-1, unc-53, F21D12.3, tpa-1, unc-104, slo-2, abts-3,
haf-9, ncx-4, aat-5, vha-5, him-4, trak-1, lgc-50, cccp-1, cha-1, fut-8, dgk-1, K02F3.2, trp-2, npr-28, dnbp-1, unc-82, rab-3, mbl-1, camt-1, gon-1, tub-2, bar-1, gem-1, unc-14, avr-15,
tyra-3, cest-26, vha-11, gpa-7, egl-19, tat-2, kvs-5, itr-1, unc-43, AC3.5, ipgm-1, lgc-39, saeg-1, unc-22, tom-1, ctsa-2, unc-2, ckr-2, gap-1, gpcp-1, cca-1, klp-4, dop-2, marc-5, got-1.2,
plc-1, pitp-1, twk-8, jnk-1, scd-2, unc-58, unc-49, unc-13, prdh-1, trk-1, mrp-1, shl-1, unc-103, clip-1, gnrr-4, unc-80, mgl-2, dlk-1, gbb-1, kcc-1, unc-31, cpna-1, pcp-3, dkf-2, exp-2,
gar-2, unc-18, nhx-8, ptl-1, B0303.11, pde-1, Y70G10A.3, lin-14, pgp-3, H10E21.5, pept-3, aldo-1, ketn-1, pde-4, lgc-56, eat-4, dyn-1, mgl-3, kin-2, haf-4, lin-18, egl-2, nkb-1, glt-1, R07E3.1,
ida-1

Gene set: cation transmembrane transporter activity (GO:0008324)
